Term: ICD10:H21
Species: Homo sapiens
Database: DISEASES (Jensen lab), knowledge channel; confidence from 1 to 5

Genes annotated directly (1):
- PAX6 (paired box 6): confidence 5, MedlinePlus
